Organism: Homo sapiens
Source: Enrichr library Rummagene kinases
Set type: gene sets mined from supplementary tables of open-access papers
Resource: https://rummagene.com/

Genes (47):
MMP2 MEPE ITGB1 NPR1 KL MAP3K5 HPRT1 ITIH2 HNF1B JAK1 KCNH2 NPPC HSP90AB3P HAS1 MGP HSP90AB1 JAK2 HAS2 NPR2 INMT MYO6 HAS3 MTNR1A NADSYN1 NOS3
KCNK5 JAK3 MEN1 NPPA MAPK3 NPR3 HSP90AA1 LRP2 HSP90AA4P MAPK1 KCNJ1 IP6K3 ITIH3 CARMIL1 NOS2 MAP3K14 NPPB HNF1A MAPK7 NOS1 ITIH1 MAPK10

Gene set: PMC8683635-MGG3-9-e1749-s005.docx-0-GRK6 GRK6
Study: PMC8683635
